Organism: Escherichia coli K-12
Source: Gene Ontology annotations
Aspect: biological process
Evidence codes: IBA biological aspect of ancestor

Genes annotated directly (1):
- folA: involved in, IBA

Further genes annotated to more specific terms (1):
folC

GO term: dihydrofolate metabolic process
The chemical reactions and pathways involving dihydrofolate, the dihydroxylated derivative of folate.
Identifier: GO:0046452
Synonyms: dihydrofolate metabolism
Parent terms: is a folic acid-containing compound metabolic process; is a dicarboxylic acid metabolic process
Child terms with annotated genes: dihydrofolate biosynthetic process (1)
